PCDHGA8 (Homo sapiens): relations recorded in curated interaction databases

PCDHGA8 interacts with PCDHGA4 (BioGRID) [PMID 33961781]; PCDHGA5 (IntAct/BioGRID) [PMID 28514442, 33961781]; PCDHGA9 (BioGRID) [PMID 33961781].